Organism: Homo sapiens
Source: NetPath, ConsensusPathDB

Genes (28):
BIRC2, TNFSF12, TRAF5, BAD, IKBKB, MAPK1, NFKBIA, RAC1, MAPK8, HDAC1, TNFRSF12A, NFKB1, TNFRSF25, TRAF1, CD163, GSK3B, TRAF3, FADD, RIPK1, MAPK9, NFKB2, AKT2, RELA, TNF, TRAF2,
MAPK3, AKT1, CASP8

Pathway: TWEAK
